Organism: Homo sapiens
Source: miEAA, miRPathDB Reactome mature

microRNAs (3):
- hsa-miR-203a-3p
- hsa-miR-200c-3p
- hsa-miR-126-3p

microRNA set: Activated NTRK3 signals through PI3K
